Organism: Homo sapiens
Source: Harmonizome dataset Reactome Pathways 2024
Set type: pathway
Association: protein-pathway associations from curated pathways
Measurement: association by literature curation

Genes (17):
AREG, BTC, CSK, EGF, EGFR, EPGN, EREG, GAB1, GRB2, HBEGF, PAG1, PIK3CA, PIK3R1, PTPN11, PXN, SRC, TGFA

Set: GAB1 signalosome
Link: https://reactome.org/PathwayBrowser/#/R-HSA-180292
